Organism: Homo sapiens
Source: miEAA, miRPathDB GO Biological process mature

microRNAs (2):
hsa-miR-21-5p, hsa-miR-451a

microRNA set: metanephric cap mesenchymal cell proliferation involved in metanephros development
